# MYOMETRIUM

Organism: Homo sapiens
Source: Enrichr library TISSUES Curated 2025
Set type: genes or proteins expressed in a tissue or cell type
Resource: https://tissues.jensenlab.org/Search

Genes (10):
GDNF, GNAO1, KCNMA1, KCNMB1, KCNN2, KCNN4, MAFF, RYR1, RYR2, RYR3
